X-linked intellectual disability, Sutherland-Haan type
Homo sapiens, GenCC gene-disease validity submissions

Identifier: MONDO:0019769

Genes (1):
- PQBP1 (polyglutamine binding protein 1): supportive (x-linked, Orphanet)
